Compounds and their targets, DGIdb
Organism: Homo sapiens

Dipeptidyl peptidase 4 (DPP-4) inhibitors: TCF7L2 (PharmGKB); CDKAL1 (PharmGKB)
sulfonamides, urea derivatives: TCF7L2 (PharmGKB); CYP2C19 (PharmGKB)
LM10: TDO2 (inhibitor; GuideToPharmacology)
NAVOXIMOD: TDO2 (inhibitor; GuideToPharmacology); IDO1 (inhibitor; GuideToPharmacology); COL4A2 (TTD)
NSC-88915: TDP1 (DTC)
BENZYL SALICYLATE: TDP1 (DTC); KCNH2 (DTC)
IRETOL: TDP1 (DTC); POLK (DTC); APEX1 (DTC)
ANGIOPOIETIN-1: TEK (GuideToPharmacology)
ANGIOPOIETIN-4: TEK (GuideToPharmacology)
CE-245677: TEK (inhibitor; ChEMBL)
COMPOUND 5 [PMID: 17618114]: TEK (inhibitor; GuideToPharmacology)
HTERT VACCINE V934/V935: TEP1 (TdgClinicalTrial); DKC1 (TdgClinicalTrial); TERT (TdgClinicalTrial)
99MTC-RP-128: TERC (TTD)
UO126: TERT (CIViC)
2,7-BIS[3-(ETHYLAMINO)PROPIONAMIDO]ANTHRAQUINONE: TERT (DTC)
3,3',4,4',5,5'-HEXAMETHOXYCHALCONE: TERT (DTC)
2'-HYDROXY-2,3,4',6',TETRAMETHOXYCHALCONE: TERT (DTC)
2,3,3',4',5'-PENTAMETHOXYCHALCONE: TERT (DTC)
ISOBONDUCELLIN: TERT (DTC)
2,7-BIS[3-(DIETHYLAMINO)PROPIONAMIDO]ANTHRAQUINONE: TERT (DTC)
2,7-BIS[3-(PROPYLAMINO)PROPIONAMIDO]ANTHRAQUINONE: TERT (DTC)
2,7-BIS[3-(PYRROLIDINO)PROPIONAMIDO]ANTHRAQUINONE: TERT (DTC)
NSC-749235: TERT (DTC)
NSC-728558: TERT (DTC)
2,7-BIS[3-(PIPERIDINO)PROPIONAMIDO]ANTHRAQUINONE: TERT (DTC)
2,7-BIS[3-(PIPERAZINO)PROPIONAMIDO]ANTHRAQUINONE: TERT (DTC)
TELOMESTATIN: TERT (DTC)
3,3',4,4',5'-PENTAMETHOXYCHALCONE: TERT (DTC)
2,7-BIS[3-(DIMETHYLAMINO)PROPIONAMIDO]ANTHRAQUINONE: TERT (DTC)
CB-10-01: TERT (TTD)
TeloB-Vax: TERT (TTD)
SURATADENOTUREV: TERT (TTD)
HLA-A*0201 RESTRICTED TERT(572Y)/TERT(572) PEPTIDES VACCINE VX-001: TERT (TTD)
GRN163: TERT (TTD)
DC/I540/KLH vaccine: TERT (TTD)
HTERT-LAMP MRNA-LOADED AUTOLOGOUS DENDRITIC CELL VACCINE GRNVAC1: TERT (TTD)
EPITALON: TERT (TTD)
DENDRITIC CELL VACCINE: TERT (TTD); TP53 (TTD)
TERTOMOTIDE: TERT (TTD, TdgClinicalTrial)
IMETELSTAT SODIUM: TERT (inhibitor; ChEMBL)
